Organism: Gallus gallus
Source: miEAA, GO Annotations indirect mature

microRNAs (2):
gga-miR-199-5p gga-miR-23b-5p

microRNA set: inositol-1,3,4-trisphosphate 5-kinase activity (GO:0052726)
